Organism: Mus musculus
Source: miEAA, NPInter mature

microRNAs (5):
- mmu-miR-1192
- mmu-miR-195a-5p
- mmu-miR-495-3p
- mmu-miR-6419
- mmu-miR-544-5p

microRNA set: NONMMUG025195
